Compound: RO3303724-001
Species: Homo sapiens
Database: Probes & Drugs

Targets (12):
- CDK16 (cyclin dependent kinase 16): inhibitor; biochemical pActivity 6.36
- CAMK1G (calcium/calmodulin dependent protein kinase IG): inhibitor; biochemical pActivity 6.15
- CLK1 (CDC like kinase 1): inhibitor; biochemical pActivity 7.05
- CLK4 (CDC like kinase 4): inhibitor; biochemical pActivity 6.85
- GSK3A (glycogen synthase kinase 3 alpha): inhibitor; biochemical pActivity 8.8
- GSK3B (glycogen synthase kinase 3 beta): inhibitor; biochemical pActivity 8.65
- PRKCD (protein kinase C delta): inhibitor; biochemical pActivity 6.03
- DYRK1A (dual specificity tyrosine phosphorylation regulated kinase 1A): inhibitor; biochemical pActivity 5.89
- PRKCA (protein kinase C alpha): inhibitor; biochemical pActivity 5.92
- CDK17 (cyclin dependent kinase 17): inhibitor; biochemical pActivity 6.1
- PRKCB (protein kinase C beta): inhibitor; biochemical pActivity 5.74
- SLK (STE20 like kinase): inhibitor; biochemical pActivity 5.64
